Phenotype: increased brain tyrosine 3-monooxygenase activity
Species: Mus musculus
Database: Mouse Genome Informatics, Mammalian Phenotype annotations of single-gene genotypes
Description: greater ability to catalyze the conversion of the amino acid L-tyrosine to L-3,4-dihydroxyphenylalanine in the brain
Identifier: MP:0020076
Synonyms: increased brain tyrosine hydroxylase activity
Parent terms: is a increased brain enzyme/coenzyme activity; is a abnormal brain tyrosine 3-monooxygenase activity; is a increased tyrosine 3-monooxygenase activity

Genes whose perturbation gives this phenotype (1):
- Cacna1a (calcium channel, voltage-dependent, P/Q type, alpha 1A subunit): Cacna1a<tg-rol>/Cacna1a<tg-rol> PMID:6167317
